# Skeletal_muscle (part 4 of 5)

Organism: Homo sapiens
Source: Enrichr library Jensen TISSUES
Set type: genes or proteins expressed in a tissue or cell type
Resource: http://tissues.jensenlab.org/

Genes, continued:
LENEP, CEPT1, SFTPA1, FATE1, HEMGN, A2ML1, CACNB4, CDS1, MUC6, TSC2, MRAP, CHST9, ZBTB10, KANK4, MTUS1, THEMIS, MCUR1, MBD3L3, PPP6C, GALNT7, DCBLD1, ZNF624, C1orf54, EFCC1, CMTM3,
KDSR, RTF1, TULP2, LRP12, CHMP1A, RAB30, CELA3A, KPNA7, KLHL38, CCNQ, CCNG1, DNASE1L3, PROCR, TSPAN17, GDAP2, TNFSF10, ZNF671, AMBRA1, POMZP3, APOL5, OR10Q1, NSL1, SUGP2, CEBPG, TRIM21,
AFG3L2, CD46, RAD51AP1, QTRT2, GFER, HGFAC, KIAA0232, RPLP0, STARD3, CHTF8, KPNA5, CDH17, SLC25A27, FUBP3, ICAM3, SGSM3, DZIP1, RSPH3, IVL, CLK3, NRAP, SLC43A3, PHIP, RAD54L2, DDT,
TMEM248, SELENOW, IZUMO2, ATP2A2, L1TD1, PRSS1, KLHL21, RCAN1, ACSS3, TAGAP, SLC43A2, VAX1, PTBP3, EXOC8, SDHAF1, PFAS, RMND1, KCNMB3, CKAP2L, ZFP90, KCNS3, ZNF487, NAP1L4, ESYT1, MAP1S,
PGF, STX3, SERINC4, TMEM161B, PCYT2, LBH, PTPN7, UGT8, IFNB1, NKD1, PLEC, VPS18, CEP55, ZNF20, SESN2, ARID3A, PHF11, RGS9BP, PTCD2, MYO3B, COL23A1, COA5, ZNF573, TSPAN15, MRFAP1,
TARS3, TM2D3, TCAF1, ERO1B, GRAMD2B, PPP6R2, STK39, ZFYVE1, NDUFB4, DHTKD1, TM6SF2, FASTK, PHAX, HMGB3, FAM110D, ETFBKMT, JAKMIP2, DNAL4, TMEM50A, WAPL, CES4A, NOB1, HJV, ATP9B, TOR1AIP2,
RBFOX1, CDH11, CD248, TDRD15, TBC1D31, PIK3R1, SLC6A6, H4C8, AFF4, NOG, SSR2, TCEANC2, PSPH, USP14, SHROOM2, RUSC2, DDR2, TRIM24, E2F8, IGSF9, TMPRSS11F, IGSF3, RNH1, MTMR6, GPR158,
CARHSP1, P2RX6, P4HTM, MRPL46, CGN, ZNF786, NIM1K, CLDND1, PTGES, TGM7, ITFG2, CLEC4F, MT1F, SUMF1, TMSB4X, MAPK13, TGM5, LGALS9B, C9orf152, GTF3C5, NBPF6, BTBD9, DRAP1, FGF17, ARID4B,
PPP1R3D, INSL3, BRF1, EFCAB7, EXOSC8, ZNF524, H0Y5Z1, AKAP7, RNF208, LHX8, PUDP, IRS4, OR4K15, USP17L10, CTSZ, ANAPC2, FAM181B, CENPF, KDM5D, ZNF175, IQSEC1, CNKSR1, PROC, STMN3, ADAMTS15,
CENPK, ZBTB45, IQCF5, BCL9L, RNPS1, HIF1AN, LRRC7, PRKCG, NDUFA7, JMJD7, NRBF2, AGTPBP1, SUDS3, LINC01590, DAW1, PPP5C, SPANXN4, INPP4B, ZFYVE9, RNF220, PLPP2, ZNF239, PALS2, CACNB2, SMARCE1,
CCNB1IP1, MACF1, FGF9, KCNB1, ABHD18, TCTA, TRIM16L, ORC1, TRAF3IP2, SLITRK2, ERICH6B, POP5, TNFRSF10C, TRMT9B, MIPEP, INVS, NFU1, CTNNA1, COL27A1, UTP25, COA1, SYNJ1, ST14, GAR1, ASAP1,
ABCF2, HSPA14, ALG2, COA3, BSPRY, EARS2, GRAPL, PPP2R5B, VWA5B1, SPNS1, EPS8L1, CDCA7L, TPM4, HAX1, ULBP1, PRDM14, ATG2B, ARAF, P2RY14, SLC60A2, ANKRD61, TUBA4A, PRPF31, UBE2J2, MOGAT3,
CA11, ZC3HC1, CAMKK1, BTNL2, SH3BP5L, RPF1, H3-3A, ECD, SLC9A1, FBXO22, ATP6V1C1, FNBP1, XRN1, CDR2L, CXXC4, RHBDD1, DPH5, RSPH1, STYX, PDCD10, ZNF136, CBR4, CMKLR1, ZNF613, MYO1H,
ZNF618, TNFRSF10A, H4C11, RPAP1, LAMB2, ATXN7L1, DEFB121, MAP2K5, TBC1D3B, WWC2, ZFAND4, OSGEP, RCN2, PPP1R14D, PLA2G4D, GPRIN3, CDH2, SLC9A9, PIAS2, RTL10, ZNF490, CLRN3, PTAFR, TANK, SHOC2,
CMTR2, GAS7, NSMF, MNMIP1, GTF2F2, REEP2, NUP43, MAGEB2, DISP1, TAFAZZIN, VCL, APOBEC3H, TMEM144, OLFM1, LOXL4, CASP6, TTLL10, ACTN4, EHHADH, NODAL, DGKD, ABCG2, NUDT11, FTSJ3, ARHGAP19,
B9D1, MCM7, ABCA2, USP21, SEPHS1, PIN4, RIT1, GMIP, NF2, LDHAL6B, ANKRD36, GEM, ETFDH, CPNE6, CASTOR1, FZD6, DHRS4, TRIM67, SNX17, KTN1, TRIM43, SIRT3, MYOZ3, CLTCL1, SLC1A4,
CENPL, PCMT1, FITM2, COLEC12, DNAJC1, PAQR3, QTRT1, PCBD1, SNAPC4, ZNF174, CD79A, COG7, GOSR1, TYK2, TEKT5, PRR23C, SH3GL1, ALKBH6, EPHA4, NCF4, NBEAL2, PGAP2, EEF1AKMT3, GTPBP3, ATP5MC3,
PIK3CB, SPSB1, IFT52, MSR1, NDUFB6, OR5A1, SFTPB, GABPB2, RASAL3, PNPLA5, PUM1, CCDC63, RAPGEF4, CFAP126, LHX1, PALB2, DTX2, RS1, EPHA8, KLHL12, MRPS35, SHE, RXRB, PTGR3, SHLD1,
YME1L1, PHC3, NCOR2, C2orf15, TMEM88, NDUFB11, SGSM2, CLK2, ZNF836, CPEB2, LRRC20, TMEM54, ZBTB47, SPESP1, TULP4, TBX3, MAGEA11, RDH5, PSMC3, PPP1R3E, SPAG9, GALE, CA2, TTC32, AGBL1,
XKR3, ITGB1BP2, ENTPD8, LINC01565, MCM8, PFN1, COA6, PTCHD4, RBP4, ZFR2, NUSAP1, CNOT2, CXXC1, HIVEP2, FBXO6, SPATS2L, JMJD4, BLOC1S4, NUFIP2, PCDHB12, ACTR10, OSBPL1A, STEAP4, PPP1R14C, NUP98,
FAM151B, OXCT2, LINC01556, TPP2, NRARP, USP28, FMNL2, PTPN9, OVCH1, RFXANK, NELFB, MTMR10, SPATC1L, LATS2, ATG4C, SPHK1, ASPN, SEC16A, CYB5R4, AAMDC, BICDL2, ACTR3C, IFI27L1, GLB1L3, CREB3L3,
ZKSCAN7, STAG2, NAT16, WIZ, SULT4A1, LAP3, CCL17, ST20, DPYSL5, PLEKHA3, ZNF621, PSMB5, ZBTB11, RNF32, MED13L, CXCL12, TGFBR1, ASPRV1, FKBP3, SPANXC, ASB6, R3HDM1, SIGLEC6, PARL, MAB21L3,
MEIS1, ZNF500, DUOXA1, GLUL, TTLL4, PRDM9, GSDME, MARCO, DNAJC13, TRIM13, DDX46, PSMB11, DIP2B, MAS1, DNMT3L, TIMM44, PABIR1, PLCG1, TNIK, PPP4R1, AGT, MAP3K4, NPR1, DVL2, CFAP54,
CCDC80, RRAGA, FXYD5, ABCA12, PIH1D1, CYBRD1, SLX4, ARL8A, D2HGDH, CFAP58, GFRA2, OS9, SUMF2, TOPBP1, ETV4, TSN, RNF122, LRTM3, APOBEC4, LRRC3, TTC7A, TEX35, MITD1, RRAS, TMEM98,
TIMM10, CEBPD, LRRC61, PLEKHJ1, WDR6, PCCA, CDC5L, FAM50B, MAN2B2, BRD8, NOS1AP, MFAP1, EIF6, PPY, RNF112, PIP4P1, RPL22, LCT, MRPL42, RPS9, KCNJ8, FBXO46, UGT2B10, RABAC1, FAM219B,
TNIP2, OGFRL1, ALPI, ERC2, ZNF354A, C1orf116, RRP36, ZNF70, SSX2IP, PRR7, STRN3, ZNF407, NFYA, ANKRD18B, DEFB119, OBSCN, SMAP1, ST6GAL1, ELP5, SMAD1, GLOD5, FNDC3A, PSMA3, PRMT9, LHFPL5,
BRAP, AKR1C1, PELP1, CRTAC1, WDHD1, SCGB1D1, SLC22A24, OLFML1, SH3BP2, SCN9A, CRAMP1, MRPS15, ISM2, GIN1, LARP4B, ARHGAP40, LAMTOR2, WDR17, MIER2, TNFRSF11B, PTPRG, SPACA1, TMEM231, PDCD6IP, RGP1,
ZFP41, CCIN, MDP1, HYCC1, COQ4, MVK, SOX11, FKTN, DDX1, STAG3, KCNA1, NECAB1, RIIAD1, ARL6IP5, ZNF277, ATAT1, RAB11B, KIAA0513, COL7A1, SSTR3, ZNF75D, BCS1L, PTCD3, TMEM74, IDE,
HAUS3, ENTREP1, CDK15, SLC25A41, DHX32, STIL, DYNC2LI1, HAAO, SRSF9, PPP4C, RPS6KA6, NFATC3, CCN1, TRARG1, SDC4, CDKL5, HPN, GATAD2A, Q5XPU7, PLEKHG5, SRP54, IFFO2, RRAGD, DNAJC10, KMT2D,
SULT1E1, CASP2, ROBO3, CXorf58, CHCHD7, MEPCE, SORT1, TYROBP, RPS16, LRRC32, TTF1, ENY2, CYB561D1, GNG5, HSPE1, TM7SF3, SERINC1, GALNT15, HPGD, PPRC1, MRPL28, PRKAR2A, JUNB, CLASP2, HADHA,
PTK2B, PHYHD1, COX16, IFIT2, HRK, EXOC3L2, ZNF558, CKS2, ACOT6, TRIM65, EIF5A2, KCTD11, HAGHL, KLF8, LRRC15, TMEM268, SIX2, TBC1D26, TNFRSF9, IGFBP4, HLA-DMB, PATL1, DMBX1, MRPL9, PRSS50,
TPT1, SP8, LAMA3, OSBPL10, CCER1, TSPAN13, LDB2, IRF2, MPZ, CFAP46, SLC16A12, HDC, SIGLEC8, RTL3, NFE2, PCNX2, PNKP, NT5M, LRCH2, RNF187, E7EML2, CFTR, CCPG1, C1QL2, PLAAT3,
DTWD2, B5MC12, ARL17B, HMG20A, NABP1, TTLL8, ZSCAN1, VWC2, TSPYL2, SUOX, KRTAP20-4, NEDD1, SKA1, PTRH2, CAPN8, MT2A, CCDC22, CCDC93, SAYSD1, TRAFD1, TMTC1, TIFA, MED20, LURAP1L, ANKS6,
FRS2, METTL18, MGAT5, RBBP4, CLIP1, WDR72, BMP4, LAT, ARFGEF2, MYO18B, LINC02875, OSBPL7, SLC6A13, YBEY, SNTA1, TMEM106C, PSMD10, SPANXD, MID2, DGKI, FAM181A, MYBL2, UBE3A, CP, ATP5PF,
ARNT2, IRAK3, DNAJC19, NEU3, CD58, KDM5A, ZC3H12C, HDAC3, HPCA, SMPD1, MT4, CEP85L, ATP6V1F, CAMTA1, LY9, PPP6R1, HTATSF1, NDUFAF7, JAK1, DCTD, FEN1, SNED1, TBC1D19, DDX20, CDKN2AIP,
SLC30A2, MAP3K2, POLL, SSMEM1, DIS3L2, TMEM222, ECI1, N4BP1, TRAPPC3, KCNJ15, WDR45, GAB4, MLL4, ZFAND6, SNRPE, CXCL1, F8WDT6, RESP18, CTC1, RNF114, DAPK2, CSGALNACT1, BPNT1, FAM168B, RYR2,
ZNF646, MAP3K9, BLVRB, TOP6BL, HOXD8, COX8C, ADNP2, ASXL3, MYO5B, ZSWIM2, SFMBT2, IMPACT, SERBP1, SOAT1, SPOPL, RITA1, ARL16, STAB2, PRDX5, JMJD1C, RNF103, UBASH3B, TMEM134, TBC1D4, CCKAR,
ZNF813, SBK1, PPIAL4G, PLA2G4C, ZFP82, TSPAN33, IKZF1, CEP250, TLE5, BBS5, WDR87, CD163, ZNF793, DNAJB12, SLC7A3, SS18L2, INPP5A, ZNF653, KLHL22, VCY1B, OSGEPL1, ZNHIT2, ATAD2B, CLCN5, GPAT2,
SHANK2, MVB12B, CASP9, ACTRT3, ZBTB26, NSMCE1, DSG2, ZNF154, PDZRN4, TMEM200A, RPP25L, IFT25, ATAD3A, RNF151, JOSD2, LOC100131514, TRABD2A, ARFGAP1, GAS2L1, VASH1, TRIM73, WDR33, PLAAT1, PYGM, SRL,
TNIP1, ZNF383, FTL, ZAR1L, PTDSS1, MYLK4, UTP20, TRIM68, CDRT15, EXOC6B, DMAC1, SCARB2, PGLYRP2, CEP78, KCNA5, PHB1, P2RY6, PAQR6, BLTP2, DYRK4, LOH12CR2, SKOR1, ZNF576, RALGPS2, ZNF544,
KDELR2, PPM1B, SLC25A10, DNAJC24, COG5, ANKRD52, TRIB3, DMRT2, SPRTN, LYAR, SYT1, FAM216A, HSPG2, LIN28A, BCL6, PIGS, E2F6, LONP2, MRS2, CDKL3, REEP3, EPHB2, SLC25A31, TAS2R42, RYK,
LYPD1, ARFIP2, F8, MTHFD2, SLIT3, ZNRF1, RBM8A, DDX42, SLC39A2, ISLR, PRR30, ZNF626, NUDT18, SLC5A2, PSMA6, BCL2, IFFO1, MISO1, CKAP4, SLC26A10P, B4GALNT3, ELK4, NAA35, NUP62, UBAP2,
ATP2C1, PRMT8, MRPS5, SMPDL3B, ARMCX5, BLACE, RASL12, STXBP3, CD151, MISP, FABP12, ISLR2, MYRF, TNFRSF10B, JAM2, G2E3, ACHE, HOXC4, RCCD1, PIK3C3, LCMT1, EXOC3L4, NUP214, GSDMD, FGF1,
SLC36A1, HMGXB4, RAB4A, ZNF480, PYROXD1, NUAK1, CLDN4, RAB2B, AQP12B, HECW1, PIGF, AFF1, PRKACA, ZNF706, B4DLE8, SHISA6, EIF2S3, DEF8, GPR174, NGB, PGBD3, MYO5A, ACD, TMTC4, BEND7,
CYP4F12, ZCWPW1, TNIP3, GLYATL3, SENP5, CWF19L1, PTBP1, TJP1, IDUA, SLC15A5, ZNF697, CHCT1, ACY3, MGST3, RHOBTB3, ANKRD37, ME2, PPP4R1L, MRPL55, PHLPP2, SAXO2, HSPA12B, KRT8, DEGS1, GLRA3,
TFIP11, COPS4, ANK2, GJD4, CPNE7, RPP38-DT, TEDC1, ZNF296, RPIA, LRRC8C, FABP5, BMPR1B, LRRC42, HSD17B14, NDUFA8, HEBP1, ZBTB1, DAPP1, POLR1F, ACACB, DVL3, LIMD2, ZNF394, SLC12A9, C1R,
ZKSCAN5, CGNL1, CCT8L2, MED26, SRPRA, ZMYND10, NF1, SERPINA1, ZNF541, TPM1, ANKRD44, CMTM6, RIOK3, ELAPOR2, ASB13, TCAIM, CAPN7, JDP2, KCNQ4, LIPT1, ZNF438, RTN4, SLC23A3, RASAL2, PIBF1,
CIMAP2, BOLL, TMPPE, TCFL5, GPER1, TGOLN2, ANTXR2, MYH13, KCNAB1, STOM, KCNQ5, KAZN, PILRA, NCOA3, ERCC5, SCGB2A2, ZBTB32, B3GAT2, PEX39, FZD3, NOPCHAP1, PKN3, EXOC4, GCNT7, RTN1,
AUH, ARHGAP39, PDX1, BUD13, ZNF721, DEPDC1B, STARD8, IRAK2, PPTC7, SNRPD3, METTL3, TRIM74, H2BC5, PHF23, CBL, SCRN3, INTS15, ZNF215, ADPRM, CYSLTR1, NEBL, RNF121, POLE3, MMP14, CD34,
METTL4, TOP1, MAGEE1, OXT, SH2D3A, CNBD2, SULT1A4, CBX7, MIGA2, SQSTM1, MED9, RNASE4, UBE2R2, ALYREF, SARNP, EHF, CCDC14, POLR1H, MMEL1, BAIAP2L2, MYO1C, STMN1, DNPH1, THOC7, CFAP61,
NDUFS2, RSPH10B, PARP11, GLIPR1, ASB4, NIBAN1, CEP68, CNOT11, LEFTY2, NOSIP, APBA3, STAU2, EMP1, EFR3A, CEP162, ETHE1, CALML4, ZSCAN16, DCP2, CRH, TIMM9, CHST11, LRP3, EGR1, MFSD11,
ALG10B, RIPOR3, MMADHC, TIA1, CCNH, PID1, PDLIM2, CHST10, PRPF38A, NEB, LOC152586, FAM221B, ANO6, ABRACL, IRX2, TOM1, CPAMD8, C6, SFR1, LRRC8D, LAMTOR5, LIN7C, PLEKHG2, SMIM21, NCOA7,
SEPTIN4, NOP53, USP44, MUC3A, SUPT4H1, NFYB, ATPAF2, SERPING1, SP1, TTI2, RORB, ITGB2, MYOC, GLIS3, MKX, TCEAL3, SCGB1D2, GATA2, GPAM, LCN2, DPH3, DUS3L, CYB5R5, CHN2, CEACAM1,
CCDC190, ABCA13, B3GNT8, LRRFIP1, ZNF713, KLK9, UBE3B, NAA20, THOC3, ODF2, TNNI1, ADGRE1, AC002321, SLC7A5, HSPA1L, KBTBD7, PTMA, S100A9, SPRED2, MRPL54, CCDC144NL, UQCRH, PRORP, PLCXD3, RNF133,
PCBD2, AQR, SACK1A, JRKL, PDCD6, LMAN1, RPL18A, PPIC, USP40, STRIP2, HIPK4, TMEM106B, TPRA1, THUMPD3, LRRC43, VANGL2, CD8B, IQCH, CSGALNACT2, HSPB6, SPHAR, NOSTRIN, GJA1, FKBP1C, ECPAS,
SEMA3A, SLAIN1, TMEM52, CFAP97, RC3H2, DYNC2I2, ZNF550, TPRG1, MAP4K5, NECAP1, ZCWPW2, RNF115, ACKR2, SPRYD7, GAREM1, COX4I1, SLCO6A1, FHIP2A, MFGE8, GOLGA4, SLC41A3, DCTN4, DRC5, PARVB, GSPT2,
GPR27, PSMG4, APOC1, ZG16, IER3IP1, PPP1CC, RRP1B, LIN7B, CYLD, LRRC69, LSM2, SUCLG2, ETV3, PHF12, FBXW2, C9J9V8, LIX1L, CASP8, DKK3, VEGFD, ZNF148, MCU, HBA1, MAGI1, DTYMK,
CAMKV, LVRN, ZFHX2, NBEAL1, CILP, PLA2G12A, ANKRD33B, TMC4, FGF5, ERMAP, WDR91, TUB, ACTR5, GUCD1, UBAP2L, SPATA31D1, CGRRF1, TEX47, PRICKLE1, ANKRD49, ATP10D, TBX22, FAM21D, RPL4, DBR1,
THOC5, TSEN15, CLTA, MYH8, PIWIL4, ARIH1, CTSV, XG, TEX9, TROAP, GORAB, CYB5D2, METTL15, CCDC78, STK16, ADAT1, PSMD8, TBCCD1, TIGD4, HMCES, FOXJ2, RBM6, WFDC1, PCDH9, AOAH,
MAP3K6, SLC3A2, HSP90AB1, GMPPA, UBR3, FLYWCH1, CNN3, TBC1D30, KBTBD2, EHD2, SLC51A, PLEKHB1, SMC6, MAN1A1, HERPUD1, ARRDC4, ELAVL1, DUSP5, MAGEB6, EPHB1, CPA3, INTS14, RACGAP1, MRPS18A, ERGIC2,
PHAF1, DGCR8, OCIAD1, CSRP3, AIG1, BCL2L12, RASA2, APH1B, TERF1, CUX1, GNGT1, SAMD9L, PSMA4, SPON2, KLHDC8A, SSPN, MBTPS1, AK9, RPP30, DIP2C-AS1, POR, IFIH1, NME7, MARVELD3, TOP2B,
RBM46, TRIM16, RBM12B, SFT2D3, UBL4A, MED1, WDR88, CMTM2, KCNS2, SNAPIN, OR2C3, ODC1, MAPK8IP3, ARHGAP25, LRRC2, PLEK2, ZNF302, ZKSCAN4, FOXO4, CADM1, TMEM115, NDUFS8, RHOT1, LYZL2, GP9,
TPGS1, TRAPPC13, PADI2, KIF4A, OR5P3, AKAP1, SCO1, EFHD1, OR2B11, RABGAP1L, NFE2L1, GARIN6, INTS6, BCKDK, NRIP2, APPL1, FBXW10, NT5DC1, PAX6, TRRAP, PRP4K, SLCO2B1, ITGAD, MYH7, YIPF2,
WDR36, C11orf87, KY, NPB, GOLGA8Q, MVD, ADIPOR2, CWH43, MT-CO2, DLK1, SLC33A2, C21orf91, PDS5B, GBP3, GOLIM4, SCAMP5, PFKL, PATE4, C4orf46, AMER2, LTBP2, GLYCTK, OR8D1, ACBD4, RNF213,
PRPSAP2, RTRAF, VSIG8, ZCCHC24, CDADC1, ENDOG, SECISBP2L, TMBIM6, PDXK, VIRMA, TPI1, RHPN2, GMCL1, H4C6, MYADM, DEMA1, ZNF224, EGLN3, UMPS, RIOX2, ZDHHC1, NKIRAS2, MED8, IFTAP, TSG101,
ZNF790, LMF1, ZNF800, KCNH6, ALG10, TTYH1, PTGDS, USP17L21, CRISPLD2, SLF1, CEACAM5, MEGF11, TCEA3, TFE3, BAZ2B, C1orf198, AIF1, ST3GAL3, PRRC2A, ANKRD6, PRM3, RPL38, FGF7, PHC1, KIAA0930,
TMEM35B, TIGD2, ATP2B3, CKAP5, UNC119B, PPM1M, ARG2, CYP26B1, TMED5, TMEM126B, AHI1, RPN1, B4GALT3, NRDE2, FAM3B, SEPTIN6, SAMD11, FBXL5, H2BC11, H3BLX2, LRWD1, CTBP1, RANBP9, EMX2, GRIN2D,
ACVR2A, SMAGP, KIF2B, CMC4, ZNF382, MIDN, ZNF518B, FAM168A, FUBP1, CASC3, GJA9, ZBED4, ZNF17, CNNM3, PACC1, LYL1, TASP1, ZNF205, MAP3K1, SERF2, GSTCD, CREB3L2, ITM2B, AASDHPPT, KRI1,
C2CD3, LSR, PRDX2, IL9R, ZC3H12D, SULF1, MICAL3, BCDIN3D, CDC6, GABRP, SMARCAL1, ZBTB4, OR51T1, MBP, AQP6, KGD4, STRN4, DEFB133, RAB18, PLPBP, SCN11A, RHOU, MAP1LC3A, PFKFB2, TMPRSS7,
TOP1MT, CAP1, NT5C1A, RFT1, CAMTA2, UQCRB, MARCKS, OLR1, TBX5, CEP83, RGS3, WDR13, TP53AIP1, TMEM204, HROB, ATP6V1C2, GARIN1A, CIAO3, KCNIP2, IBA57, TTLL6, DCDC1, ADCY2, CALM3, ASXL2,
TRPM2, CDC7, SLCO4C1, CLIP2, MCF2, UBXN2B, GGA1, NOS3, SLC20A1, RGS12, NAIP, USP13, APH1A, ZNF117, TIMM22, SLC39A5, RALA, RHBDL1, RAB26, CHERP, MED14, GSTA1, PGBD1, TAF7, PPFIA2,
PPID, TEX2, STIP1, NICN1, NFKB1, ELP4, C9orf85, BANP, DLGAP4, FEM1B, GCLM, CKMT2, ALG12, DNTT, SETD2, SYT5, SACS, HSD3B2, MED15, F3, SARAF, TRPS1, SHD, SDF2L1, UTF1,
ISG15, DCLRE1C, ZNF165, ATOH8, TMEM151A, CCDC186, IFI27, SV2C, RARG, IGFBP5, CSMD3, BTBD2, BRPF1, IDNK, UCP3, CXXC5, SNTB1, MT1M, SMARCB1, POGLUT3, CHODL, AHDC1, CLDN14, SH3D19, UGT2A3,
PPP1R15A, SNX8, SCRIB, SPATA2, NKX6-3, AGO1, PCDHB6, ICAM5, OR52K1, ARFIP1, NUP42, FAM20B, NIPAL1, NGFR, DTHD1, SH2B3, BIN1, DEFB112, GLIPR2, RNF41, RAD1, POLR1C, HDAC6, UTY, PDLIM4,
ZNF263, ZNF547, CCSAP, APC2, ARSB, CAMK2N1, OR8J3, SLC38A7, XYLT1, ZNF575, SSBP4, XPNPEP3, MAOB, MYO19, PIGL, SPRY4, C10orf120, CEACAM21, HIGD2A, PURG, KDELR3, ITCH, PCGF5, RNF175, SRGN,
CBLL1, ARHGAP21, LGR4, RPN2, KMT2C, NGLY1, EFNB1, RPS13, CPVL, HOOK2, DLG4, LRRD1, PPP2CB, ATP5PD, B4GALNT1, PSMB6, GPC2, NAP1L6P, AKAP11, SLFN12L, YIPF4, CARMIL1, CTNNBL1, S100A1, RBP2,
HSPBP1, ANGPT2, MTRR, PREPL, FBXW10B, ALDOB, IFT20, DARS1, ATP13A3, STAT6, DESI1, FRG2B, IZUMO1, ZNF791, GSC2, SLC28A2, PABIR3, CRIPTO, VRK1, KARS1, TMUB1, NOS1, MTNAP1, KIFC1, TAF4B,
RRP9, PPFIA4, ZWINT, GNL2, RASGRF1, AATF, KRTAP23-1, PGRMC2, CGREF1, ADGRG1, EIF4B, TOX4, PTPRB, TSHZ1, FAM149B1, RAI14, XAGE3, SF3B4, RUSC1, PIP5K1B, GADD45B, FAM117B, STK26, ZNF497, LDLRAP1,
DRC3, GABRR2, YS003, ANGPTL2, ZFP91, TBC1D9B, TXNDC9, FXYD7, ZNF177, METTL9, AKAIN1, RCC1L, ZNF30, HEXIM1, MCM3AP, C3orf22, SIX4, FAM43A, ATG4A, STK11, SIN3B, GALNT1, C14orf119, CDK5RAP1, ARHGAP6,
ARSG, CSNK2A1, SLC66A3, CNOT12, SAFB, ETNK1, NUDT13, LIG4, LIAT1, DLG5, DCPS, PRAMEF7, SNHG32, NOL3, TIGD3, FAM229B, SOCS2, ESRRG, F2Z353, ARHGEF5, ZSCAN2, C1QTNF6, TTPAL, RNASEH1, IL33R,
GOT1, ST3GAL2, C1orf185, IWS1, RAD21L1, C2orf66, QRICH1, PIGX, SAT1, MRPS33, DCUN1D4, NEK9, RAMP1, APOD, PDZK1, HSD17B12, CTXN1, VAPB, ATP6V1A, GMPR2, OPCML, LAS1L, ZNF783, FABP4, KRT222,
JAKMIP1, SPINDOC, MAP3K8, STAM2, ULK4, SEC23B, MICU2, PITX3, OTUD3, ANKRD13D, ZNF333, GTF2H4, KIAA1614, MAP7D3, NR4A2, NCKAP1, STAMBPL1, CRYZL1, CCDC71, ZNF57, MAPDA, FBLIM1, CDYL, DNAJB11, ZNF672,
NCEH1, NBN, SHH, CBX8, YPEL1, N4BP2L1, SLITRK6, TMPRSS3, TOMM40, CAPN11, IKBKB, IST1, FADS2, PHF19, CASK, RPS21, HDAC9, WNK2, NAA10, PLEKHD1, FBH1, FBXL17, DIO2, TM2D1, GLI2,
DXO, PHKA2, SPATA6L, SAFB2, HTT, CCDC142, GON4L, FAM174C, FZD7, PNN, JAK2, RBM39, ARL8B, POLR3K, SPC24, ATP10A, PIWIL3, ABCE1, MFHAS1, ZKSCAN3, C1QBP, ZYG11B, PLIN1, CEP97, TM4SF18,
SLC7A4, PLCL2, UQCC2, PIGV, RCC1, GIMAP2, RCSD1, NNT, KDELR1, MYO18A, THAP7, SVIP, PMEPA1, NMRK2, THEM4, PGD, NME1, KDM1B, ALKBH7, CUL7, MMP24, MERTK, MRPS12, MFSD6L, CRLS1,
ALG1, ACVRL1, FAM111A, UNG, SLC41A1, ECHDC3, FBXL16, TMEM254, CXCL16, LINC03042, PYCR1, KLK10, OR5A2, TMIE, RPS17, MITF, TRIM44, SMG1, ULK1, PKDCC, IMMP2L, PPM1D, CEBPE, TACR2, RIOK1,
GPRASP3, PCDHB13, UBR1, TMEM234, JOSD1, MAGOHB, PHTF2, PLEKHG1, C5orf46, NAE1, TESC, BATF2, POLE4, FARSB, KCNK18, RNF144A, GEMIN4, PAK5, PACSIN3, H3BQZ7, MSLNL, TBXT, BRD3, Q9HAZ8, CCDC146,
FIMP1, ARHGAP23, C9orf43, TRHR, ZC3H6, SAMD12, PTPN21, ZNF717, PPP1R26, SLC6A3, PLEKHF2, CMYA5, FPR3, CD300LG, SIDT2, GPRIN2, EIF4ENIF1, NSFL1C, TP53RK, FAP, TMLHE, EIF3C, AKNA, RPL26, KRT4,
SOX8, COMMD3, ADORA3, SNX6, PGLS, B4GALNT2, C11orf24, ZNF707, HPS6, TERF2, MYCBP2, RCE1, GSDMB, SHKBP1, ZNF852, HRH1, ACOT11, TMPRSS15, VRK2, APOBEC2, ZNF445, NISCH, SPOP, NKPD1, VANGL1,
HSPA4L, RPL34, DCTN1, ARRDC1-AS1, PPP2CA, EREG, SPHKAP, GNAI2, ROCK1, PPP1R7, SLC23A2, ARHGAP1, C17orf100, DENND3, ZBTB35, ZC3H8, BTG1, PIP4P2, ZDHHC11B, LDB1, PKP4, SERP1, CDK9, SNRPG, POLE,
TGFBR2, NXT1, CDK5RAP2, GLG1, GABPB1, DEFB134, RIGI, MTERF4, FAM241B, IRAG1, HCFC1R1, PAH, HOXA3, C2, ABCB4, LYRM7, ECHS1, APOLD1, DNASE1, DDO, ZDHHC16, CYTH3, TYW2, CNGB3, VSIR,
A4D104, CCN4, AVPR1A, DCAF11, MRPL44, PAPOLG, SLC25A26, CSN2, KCTD5, WDR48, LOC728741, NUFIP1, NR0B2, RUNDC3A, RELN, OSGIN1, LRRTM1, TANC2, ADGRF3, SLURP1, SYS1, FASTKD4, ITGB1BP1, DTNB, CCDC9,
PLSCR1, GINS4, LIN7A, MRPL49, PYROXD2, LANCL2, ZDHHC9, CAVIN2, SLC38A9, CDC14A, HECTD3, SEC16B, TPST1, ENTR1, FOLR3, PGAM4, DENND2D, SLC16A1, RAB1B, HSD17B11, DGKA, CCDC8, NUP188, RIPPLY3, SPATA46,
LRRC14B, ATG3, MELK, THBS2, Q9H388, CT83, TMTC3, SDAD1, TNFRSF1B, ABCB9, NPLOC4, ZNF654, MROH9, ERICH4, CHDH, RASL11A, IL36RN, TGM4, PDHX, PLN, DYNC1LI1, APTX, MCFD2, HTR7, DCLK1,
KLHL7, C16orf46, NOVA1, CHRM3, GSTM5, GPR153, HMX2, CAMLG, MTMR9, ALCAM, MAFK, CFC1B, KLHL18, MAFG, ILK, PSMA7, CD36, NDUFV3, HDGFL1, FIS1, ANAPC13, IL10RB, COG6, RTL4, PRKCH,
MRGPRX2, WNT7A, CMTR1, AGAP5, FGD6, CABP5, CENPBD1P, MAPKBP1, GUK1, PWWP2B, KPNB1, RAB1A, PHF10, SEPTIN2, CTSC, RDH10, TNFSF15, OTUB1, IP6K2, SLC16A3, EEPD1, INO80D, CALM2, PSMD4, RPS29,
ARFGEF1, GABRB1, TMEM116, MRFAP1L1, CLCNKB, LYSET, TYW3, CLCC1, CHRM4, CDS2, VPS13D, COASY, UNK, RAPH1, ATP2B2, DGAT2L6, HEXA, NMBR, ZNF441, KCTD7, C1orf162, COMMD10, ASB3, FOS, CFAP161,
OGFR, EYA4, TERF2IP, F2RL2, DPAGT1, SGTA, TMOD2, NEO1, ZNF808, KRT40, NCAPH2, EBF1, ZFP36, ARMC1, ESRP2, KLF15, CDCA3, MZT1, LARP4, YBX1, RXRG, MAPT, C11orf91, PDGFA, AC145205,
SDC2, E7EQU4, TAX1BP3, RNF138, BAZ1B, METTL25B, WDR43, CCDC86, NECTIN2, SCYL2, RADX, ANKRD12, ENOX1, GNA14, VEGFB, RPP21, CALHM2, FH, BCL2L14, ZNF474, WDFY4, MAGED1, ZNF358, DTX3, NUDT4,
CASKIN2, METTL26, RNF166, ZNF615, MARCHF4, MYO10, MIB2, NR1H2, TOMM22, OR4C15, FUT1, ENTHD1, SRA1, PEX11A, KCNJ3, ORC2, GPX3, TIMP3, RIPK1, LPP, LPAR5, E7EP86, HNRNPH1, SLC24A2, ODAD1,
WBP11, ELOB, CAPN13, SDR42E2, AMOTL1, C8G, PRNP, IDH1, PGP, NIP7, C1QTNF4, PAFAH1B3, ING1, DCUN1D3, DORIP1, EIF2B5, HUWE1, MYOF, CMIP, NCAPD3, PHGDH, GPSM1, CX3CL1, RUMY3, TAF11,
TIMM23B, TAB1, ATG10, TRIM22, JUND, SLC10A1, RNF216, HLA-DMA, HLA-DRB1, SPRR2G, H4C9, CCDC180, TMEM62, GBP4, JAG2, SP9, CELF4, CCDC77, PROKR1, ADGRE3, DNAH10, TESMIN, APOB, FTH1, FMOD,
FOXC1, ATP1B4, ELMOD3, FBF1, OGN, ZDHHC19, ZW10, ZBTB18, NFKBIA, FGB, IL1A, LLGL2, FSTL4, TOR1A, TSSC4, DENND4A, PIWIL1, PPM1J, TPSAB1, BOLA2, TSC22D4, GRAMD2A, CRYGD, GAPVD1, PES1,
SRBD1, PRSS42P, SYDE1, SLC25A36, PPIL2, LRRC41, NME6, NKAIN2, ARHGEF17, ITGA11, RAP2A, PGBD2, GXYLT1, COL1A2, EXOSC6, SMYD1, HOMER2, WWP2, RABGGTA, MOV10, CYGB, F7, SLFN14, CEP15, F5H898,
MAPKAPK5, ANKRD20A4P, SERPINB7, ZNF561, LIPM, ATP7B, POLA1, PSMA8, MAPKAPK2, MED28, PPP1R18, ACBD3, CFL2, EDN3, HDX, TADA3, PTPRC, MORN4, DKK2, PUS3, PIGW, FTO, TMEM14B, PRR14L, DSG4,
C5orf34, TXNDC5, LMOD1, MEGF10, B4GALT7, BABAM2, C11ORF48, LMO1, ZFAND1, TMED2, SPINK7, RASD2, COX7A1, ZNF799, NGDN, LRRK2, ZNF695, SMIM29, RNLS, TRA2A, PLXNB1, POTEF, ITGA3, ZBED1, ASXL1,
HKDC1, CD4, FAM124A, RNF5, RPAIN, TCEAL8, YLPM1, ACVR1C, ATP5F1E, FXR1, RNASEK-C17orf49, NLRP9, PFDN1, CHFR, MADD, KIF2A, PURB, TMEM164, HOXC5, MLF2, PXMP2, SGSM1, CLMP, SRRD, ALPK1,
FN3K, SHISA5, UBE2M, C19orf53, HSF2, ANKRD36C, KAT2A, SMNDC1, BRD9, TRIM17, STARD9, YTHDC2, EPHB4, RIMKLB, MAEL, IBA57-DT, FAN1, RAB35, KIF9, REXO2, PSENEN, GLRB, PCDHB14, MTMR8, PTGFRN,
AGA, APBB1, RBBP6, PHF7, RPS14, SH3RF2, SERF1B, ABHD5, CLN6, DTNA, SCRN2, ARHGAP10, SCCPDH, SMIM23, AHSA2P, SPINK4, FIBIN, ABHD2, RIC8A, CCDC127, PDE7A, RTL8A, FASTKD5, FBN1, ADAM2,
WEE2, TBL2, HYPK, SNUPN, PLEK, PRKCD, AQP1, KBTBD12, ING5, LILRB5, HDIP1, TNNT3, FCRL3, ADSL, FZR1, SLC49A3, PARD3B, RGL1, DPEP1, TALDO1, LGALS9, PLPP6, SLAMF6, C3orf70, ZNF2,
TRABD, TSPYL6, PDIA4, HOXC11, GIMAP7, PDCD1LG2, HAUS6, LDLR, VDR, ZCCHC7, YO026, CIMIP4, CUL1, NHLRC3, ARHGAP9, DAGLA, KMT5B, ASCC2, USE1, ARHGAP12, DRGX, CLP1, NR2C2AP, CHD5, TRMT10C,
SOBP, LDLRAD4, DUOXA2, SLC35E3, CDCA5, UBALD2, MUCL1, SIN3A, CKS1B, BAG5, SUMO3, MYO15B, MTAP, ZNG1B, MAPK7, ZNF416, KLHL23, OSER1, SERPINA5, HOXC12, DIS3L, APOC3, ADGRL4, SIGLEC15, BCORL1,
LRRC56, SPATA31A1, CFAP300, ZNF3, TGFA, PIP5K1A, GBP5, SMARCC2, MIEN1, TMEM216, EEF1A2, KIAA1328, SUGT1, DLG1, FBXO3, SRFBP1, KLHL24, RHD, KLHL27, RAMP2, NARF, P2RY1, BTBD3, CCDC47, PPP2R5E,
CDH5, TRIP6, ZNF35, USP20, FSD1, MRPS23, CCNY, CAMP, NDUFA12, PNPLA4, LRFN4, PCBP4, GPR137, PSMD5, SPATA21, ZBTB46, CCM2L, ALK, P2RX5, NUTM2A, DIP2C, CDAN1, RUNX1T1, HERC3, UBE2Q1,
AFP, SLC12A3, TAF1D, FN1, APOC2, RPRD1A, RAB11A, C6orf118, CLCA1, TDRD7, GRM4, CFAP52, SATL1, HSD11B1, CDCA8, MAP3K7CL, TMPRSS11E, NOLC1, RHEX, LBR, PRSS55, BAG2, TJP2, ZNF594, POTEE,
APBB1IP, TCOF1, ATP5F1A, TENT2, SFPQ, RNF128, PPFIA1, STAT5B, SPG21, ELL2, PCGF1, STX19, MYOM3, DDX39A, ZNF812P, POLH, UNC13A, IFIT1, ZNF622, SOCS3, EEIG2, ACTB, ADRA2C, FAM135A, CCNG2,
RCN3, CAP2, STX4, RPS23, MYO1E, ERCC6L, DNAJB7, H1-8, OR2D3, AMFR, OR10G7, CDH9, WNT8A, UNC45A, TEX44, ASIC3, GNB2, SPCS2, PLA2G4F, SPTY2D1, GPATCH11, PRDM2, PRKAA2, BCCIP, DRG2,
ANKRD13A, KIF18B, SCAI, GLUD1, ITIH6, MIS18A, CARINH, SPATA7, FCGR3A, THBS4, LRRN4CL, WDR64, GGNBP2, RRAS2, STON1, SLBP, ZNF468, SPATA2L, HBS1L, ZNF250, AMZ1, ATF5, TTLL5, USH1C, USP6,
GLDN, PRPF40A, PRPF3, MTDH, GADD45GIP1, KIAA1755, ARHGAP29, SPATA32, ELP1, MUC2, CHD1L, CHD4, MCTP1, ARHGAP11B, PLCB2, PDXP, B4GALT6, LSP1, METRNL, FRA10AC1, PCTP, MS4A7, XIAP, FPR2, RAPGEF1,
TRAF6, ZSWIM5, GALK1, VDAC2, HPS1, DKFZP666M039, ENPP5, PDE5A, MNDA, MYSM1, RNF170, KYNU, WFS1, PCSK6, P2RX7, KLF2, SERPINA3, UPK3A, CYB5R1, LOC400891, UBFD1, RCL1, TCP10L2, LHFPL2, RGPD1,
PLEKHH3, PPIP5K1, GRAMD1B, LYPD6B, TIMM17A, MANBAL, WFIKKN1, BTBD7, CMAHP, GFI1B, GALNTL5, MRTFA, KCNC3, SIAH2, GMEB1, MME, HSD17B8, RILPL2, ARL2BP, CCDC27, BCL7A, ENPP7, EHBP1, GALR3, CHAD,
CSNK1G3, UBE3C, GRIA1, ILF3, MKKS, SLFN13, UBR7, TRIM8, PHACTR4, TRA2B, MATCAP1, RSPH6A, APRT, IGFALS, TMEM150C, SEC14L2, FANCC, CD300C, LAMTOR3, GOSR2, HCST, IGF1R, DYRK1B, KRT20, RAB21
